Organism: Homo sapiens
Source: miEAA, MNDR precursor

microRNAs (12):
- hsa-mir-1184-1
- hsa-mir-124-2
- hsa-mir-124-3
- hsa-mir-151a
- hsa-mir-1972-1
- hsa-mir-203a
- hsa-mir-371a
- hsa-mir-451a
- hsa-mir-486-1
- hsa-mir-509-1
- hsa-mir-663a
- hsa-mir-664a

microRNA set: Arthritis Psoriatic
